GOMF_CYCLASE_REGULATOR_ACTIVITY
Mus musculus, MSigDB 2026.2.Mm, GO molecular function

cyclase regulator activity

Exact source: GO:0010851

Members (18):
Adgrv1, Calm1, Calm2, Calm3, Gnai1, Gnas, Gnaz, Grm7, Guca1a, Guca1b, Guca2a, Guca2b, Ncs1, Nherf4, Nppa, Nppc, Raf1, Rgs2
